GO term: lymph vessel development
Species: Sus scrofa
Database: Gene Ontology annotations
Description: The process whose specific outcome is the progression of a lymph vessel over time, from its formation to the mature structure.
Identifier: GO:0001945
Parent terms: is a animal gross anatomical part developmental process; part of vasculature development
Child terms with annotated genes: lymph vessel morphogenesis (8); lymphatic endothelial cell differentiation (3)
Aspect: biological process
Evidence codes: IEA electronic annotation; ISS sequence or structural similarity

Genes annotated directly (2):
- SYK (spleen associated tyrosine kinase): involved in, IEA; ISS
- NPR2 (natriuretic peptide receptor 2): involved in, IEA

Further genes annotated to more specific terms (10):
- CCBE1 (collagen and calcium binding EGF domains 1)
- FOXC2 (forkhead box C2)
- LGALS8 (galectin 8)
- NR2F2 (nuclear receptor subfamily 2 group F member 2)
- PROX1 (prospero homeobox 1)
- PROX2 (prospero homeobox 2)
- PTPN14 (protein tyrosine phosphatase non-receptor type 14)
- SOX18 (SRY-box transcription factor 18)
- SVEP1 (sushi, von Willebrand factor type A, EGF and pentraxin domain containing 1)
- TIE1 (tyrosine kinase with immunoglobulin like and EGF like domains 1)
